Factor: APC (APC regulator of Wnt signaling pathway) (part 2 of 2)
Species: Homo sapiens
Database: GTRD 20.06
Method: at least one ChIP-seq meta-cluster of the factor in the promoter, -1000 to +100 bp from the transcription start site

Bound genes, continued:
ARHGDIB, RAB18, ZKSCAN2, ENSG00000271991, CXCL8, ZBED8L, SLC24A1, C2orf42, ENSG00000267740, DFFA, CLCN7, NOSIP, RNASEK, ACIN1, AC087388.1, TRPM7, NOP16, ENSG00000229862, NATD1, KTI12, UBL7-DT, RILP, UBE3B, KCTD2, ALDH1A2,
PFKM, LTO1, TCFL5, NSUN2, ZNF507, SNAPC5, MRPS23, SPINK7, AURKA, MIR5188, SACK1F, THEM4, USP53, BLOC1S3, PLEC, GDAP1, ENSG00000234509, ENSG00000272933, AC092944.1, C11orf58, AC116021.1, CLPSL2, BMP2K-DT, CERK, PRKCH,
CASTOR3P, CCT6B, FOCAD-AS1, ESRP2, CDKN2C, ENSG00000235151, SLC11A2, RNF6, LRP2BP, RPS25, ENSG00000260285, AC007686.3, TFIP11, ENSG00000272734, TSC1, LRPAP1, PDHB, SYNCRIP, SMU1, ZBTB6, LMAN2, MYO19, SBNO2, AL161937.1, METTL2A,
FAT1, AJUBA, ST3GAL1, RPS15A, SEC24B, ATP8B1-AS1, MKRN3, LINC01275, NDUFB8, CUL4B, RDH16, CENPBD1P, MFSD11, SLC16A7, AL033528.2, GFM2, ENSG00000270761, LOC124904890, NOP9, SLC38A4-AS1, ZBTB38, AC005696.1, ASPSCR1, ERCC6L2, AGPAT3,
HDHD2, PDE4B, AL445218.1, LOC124900530, CYCS, USP30, FAM204CP, PM20D2, NCOA7, MEF2C, ROM1, RPL29, ENSG00000186301, MAP3K13, ENSG00000279809, NSUN5, HOXB7, CCDC137, LOC105374989, LTBR, RCC1, DGLUCY, ETHE1, VPS39, PAFAH2,
OGFOD1, PRPF3, UQCRC2, SEPTIN7P13, LYPLAL1-DT, AC008735.2, INTS14, TMEM38A, ENSG00000228782, EIF5A2, SNORA14B, ENSG00000215067, ATG3, SLC3A2, NDEL1, DAXX, NME4, SCARNA16, HMGN1P33, U2SURP-AS1, ZNF304, ENSG00000227775, NOLC1, COPS2, CAPRIN1,
METTL5, SNAP29, RN7SL736P, USF2, SNORD104, SSR4P1, RBBP8, RNU4ATAC, RAB17, ASH2L, RMRP, MSH3, C8orf33, RNF139, RNF115, COA6, RAG1, PFN1, PIK3R1, ENSG00000186184, GTF2H4, SNX2, CYRIB, ZNF165, EXOSC6,
ASH1L, ENSG00000281071, LMTK2, LOC124903629, ZNF502, SPTY2D1, SEL1L2, DDX19A, SRPX2, INTS12, PRDM4, CNOT6, NT5C, H2AC12, HAT1, MIR6781, XPNPEP3, CCDC194, PPFIA4, NBPF12, JKAMP, SERAC1, MTMR2, PMVK, RAB24,
ENSG00000283590, AMDHD2, LYSET, PKP4, SIRAL2, DYNLT4, ENSG00000146147, APEX1, WHR1, BANF1, COMT, FBXO45, ELOVL6, TRNT1, CNGA3, HK2, PRPF39-DT, IPO5, FARP2, AC133550.3, NUP210L, PUM3, UBR1, AIMP2, ARFGAP3,
RPL17-C18orf32, HAUS2, LONP2, SDCCAG8, DBR1, ANKHD1, MTREX, SNX30, ENSG00000255508, PTCD3, ADSL, MRPL58, LSS, AC073046.1, TERF2, NKAPP1, GNE, AC211476.2, ENSG00000228962, NGDN, ZMAT3, RNF7, POLR3C, RTTN, KCTD20,
HNRNPA1, FERRY3, SYT7, AC079305.1, MED19, RPL10, PAFAH1B2, FLAD1, MRPL22, FZR1, APPL1, ABT1, POR, ACTR1B, LOC105372295, AC074032.1, CD63, ENSG00000262001, PFKFB3-AS1, AL357033.3, MBTPS2, MAF1, BRD10, CDC16, SLC8B1,
ENSG00000168630, PRSS27, UPF3A, CTDSP1, ENSG00000272172, NPHP3, COX14, MRPS11, RNU6-821P, AC243571.2, CREBRF, HDGF, ENSG00000253917, LINC02882, EEF1D, POGZ, ENSG00000281501, NABP1, FANCM, DDX54, MAP3K7, PEMT, CACNA1H, PDCD2, TMEM259,
PGP, FLG-AS1, RPL23AP5, ZBTB11, SUDS3, ARL6IP4, SRD5A3, RNU5A-1, CNST, DCBLD2, RPL10A, EXT1, GTF3C5, HEXD, GAPDHP51, SCO2, ZUP1, NFYB, TPD52, SNF8, KIAA1958, ENSG00000232409, ARHGEF7, B4GALT2, FSAF1,
SLC35H1, ENSG00000266929, COX7A2L, MIX23, VTI1A, CD63-AS1, CEP295, AC022784.3, MRPL40, ZBED4, ZNF322, LINC02243, ZGPAT, ADAMTS17, OPA1, PSMD2, TOR3A, EIF4G1, IQCH-AS1, LOC105369885, PLEKHM3, MKRN2, HSF4, HIGD1C, RN7SKP192,
ANP32E, POLB, RNF185, RORA-AS1, ENSG00000167774, AL354707.1, UBL7, WBP2, NOXA1, CA11, HARS2, ATN1, C6orf52, ENSG00000268400, AC093152.1, KIFC3, NDUFAF2, AL731577.2, SSBP2, TMEM167A, NEURL2, HCCS-DT, BRPF1, MRPL49, RPL27A,
RAB11B-AS1, AL358933.1, LINC02166, ACOX2, IL5RA, SENP3, TRPC4AP, ZBTB20, ITGB1-DT, SNRPF, ATP1B3, THRA, TOMM20, XYLB, BORCS7, ITGB1, CCDC125, LOC100996660, APPL2, TPT1, ULBP1, ENSG00000256500, KPNA1, IFT122, MIR3913-1,
SNORD26, GGA2, FKBP5, ALG10, FAM216A, NDUFS1, ELOB, PPP6R3, MFN2, ADNP2, LMNB1, FAHD1, STOML1, ENSG00000258457, ANKFY1, NFKBIZ, CRAMP1, SRPRA, LOC107984948, CILK1, MAP3K9-DT, GZF1, MIR638, UBE2F, RPL12,
HMGN3, RAC1, NDUFB7, TRUB2, SCFD2, ENSG00000277602, AC040914.1, ZNF383, LOC124900179, LNX1, NDUFA11, EIF3M, ENSG00000271855, SRRM1, USP39, HPF1, RN7SL559P, MAIP1, HSPG2, OXNAD1, CYP51A1, KLF4, WDR11-DT, ENSG00000258656, NCSTN,
MED22, ZNF668, BANP, SEPTIN9, GTF2H5, HLF, EPG5, PLEKHA4, TRAM2, SSU72, TMEM126B, RELL1, MYL12B, DNAAF19, TTC33, NAA20, SMARCAD1-DT, CECR2, CDC123, ENSG00000236751, ACP2, ERRFI1, MDH1, FAM32A, SEPTIN1,
C5orf22, CIRSR, PEX13, TYW2, IMPDH2, AVPI1, NUCLEOLIN, DAP3, CITED2, ENSG00000255236, NDUFV2-AS1, PIK3IP1, LRFN4, COMMD5, PRMT1, RNU4-2, TXNDC12, ABHD13, EIF3H, DDX52, GART, MYL12A, SNX7, SPHK2, SNORD60,
CCDC34, NEIL1, GON7, RCOR1, MAPK6, RPP30, HEMK1, ENSG00000259316, GABPB2, FAM167A, PMEL, PRR7, ENSG00000234784, SNORA13, EEF2K, RNF43, ABCA15P, PPP1R42, UQCC6, ANKHD1-DT, GNPDA1, SH3BP2, DPM1, USP8, MEX3A,
BORCS8, TMCO1, C6orf62, SSBP1, C11orf68, CCDC107, ENSG00000181222, PTTG1, YJU2, PPIEL, NRAS, METTL2B, ENSG00000259130, HERC3, ANKRD12, CIAO1, CUL4A, POLA2, NARS1, VPS50, ARL1, ENSG00000261575, AP005329.3, ARL8B, PCYT2,
RNU7-27P, TAF1D, HRH1, MTO1, CPSF1, BX284668.6, AC016773.1, CD24, ENSG00000279584, LRRC40, MALAT1, MESD, TRIP6, SIRT1, HNRNPDL, KLHL9, TDRKH-AS1, CEP20, ZC2HC1A, UQCRB-AS1, ASTE1, MRPL20, RPGR, NAMPT-AS1, MYO18A,
BFSP1, MRPL2, MNAT1, CSGALNACT2-DT, MCM3AP-AS1, AC022509.3, RNH1, ENSG00000258186, MCTS2, SMC1A, ZNF514, CSTF2, SUCLA2-AS1, AC112220.2, NUDT19, USP54, COPG1, RPL7L1, MSL3P1, S100PBP, KANSL1, EN2, STX18-AS1, AL136982.7, TMA7,
AKIP1, CDC42EP4, CACYBP, RPL17, NDUFA7, HTD2, ZNF408, RMP24, ENSG00000277511, MRPS31P5, UBE4A, ENSG00000245552, FBXO31, CCDC142, ARPC3, AP000350.5, SUMO1, ENSG00000272645, AC015795.1, HNRNPUL1, TRIB3, APBA3, LEPROT, ATP6V1B2, CCAR2,
THOC2, AP4B1, NKAP, FAM187A, UQCC5, GCC2-AS1, BMS1P4, TMEM41A, CRABP2, TSN, RRP15, ATP6V1E1, UBA52, OMA1, CFL1, TMED7-TICAM2, SIL1, AC009118.3, EMC2, OXR1, DERA, TRIM32, MRPL30, POLD2, LACTB2,
TIGD6, TBC1D17, ANXA11, CORO1B, METTL6, ACTR3, LOC100129554, NUTM1, SNORD25, NDUFC2, SNRPE, CNNM2, ARL13B, PSMB3, ANKRD13A, AC016738.1, SMARCAD1, TRUB1, ENSG00000234690, ENSG00000247199, CAPZA2, NAT9, PRODHLP, CWC15, GGA3,
ENSG00000158169, ARID1A, PALB2, AP001453.1, TSPAN14, AAR2, CTBP2, ATP5PD, AL596094.1, LIMS1, EXOC2, GMPS, PPIH, ADAM17, NOL11, LINC02593, ANKRD42-DT, NDUFAF8, BCKDHA, MIR3649, PIGM, BABAM1, S100A6, TRIOBP, DIS3L2,
E2F6, TPRG1, TSR2, DDX19A-DT, GSTCD, SLC35D4, SNHG11, BSCL2, ITGB3BP, ACP1, ELAVL1, ENSG00000229582, BCAT2, PABPC4, MICAL2, RPS2, HEXIM1, LINC02846, MIR3928, PRKCG, DGKQ, AC008572.1, AL359878.1, NHLRC3, MLH1,
BACH2, CACTIN, SHARPIN, TXLNA, COPA, ABCC4, PSMC3, MMP24OS, DNAAF3, SAMD11, ZNF513, ENC1, WDR48, ZFPL1, RAD9A, AC133552.5, AL390763.1, HSPE1, AC092117.1, ATP6V0D1, PLPPR1, CENPQ, XRCC5, UBE2D1, DNMT1,
MIS18A, BMS1, WIZ, ENSG00000235501, DNAJC11, UQCRB, H2AL3, RXYLT1, CYB561, CFAP144, ATXN2L, STAT3, KLHL25P1, YAP1, ENSG00000267375, SELENOS, ARRB1, F3, ENSG00000255254, EDN1, EIF3F, ZNF775, TSG101, PPT2, UBIAD1,
ENSG00000280607, PRRT1, PDP1, ETFDH, AMPD2, FRMD3, PUS10, LMNA, ATP6V0E1, RTEL1, RIBC1, ZNF721, ABI3BP, NECAP2, ROCK2, TMEM79, AC008063.2, YIPF7, KRT19, MAGOH-DT, POLDIP3, GLOD4, IZUMO4, KHDRBS1, ENSG00000261202,
GFER, SYT17, GMFB, FBXW9, PABPC1, ZSCAN30, ENSG00000258101, EML3, LINC01775, KHDRBS3, BLOC1S1, ALKBH2, FAM133B, TUT7, SLC25A38, HOXA9, BCKDK, CMTR2, DUSP6, RACK1, ZSCAN25, STMN1, ZNF7, ACO2, ZNF3,
ASS1, GPKOW, NDUFC2-KCTD14, PCGF1, SNORD13, SMCR8, TBCEL, GARS1, ATXN2, ENSG00000258674, KDM5C, SLC25A16, FYRD1, EEA1, COQ7, DNAJB14, PRDX1, ENSG00000260927, DRC9, HAGHL, TMED5, IP6K1, PROSER1, ENSG00000258465, METTL13,
MED28, ATP5MK, RABEPK, ZFAND5, CAPNS1, MARCHF3, CENPK, TRA2B, MFF-DT, MRPL43, SMAD7, AMD1, NSL1, ENSG00000227014, AC010201.1, RCHY1, CCND3, MRPS18C, MED14, EOGT, SOCS7, TPM2, SERTAD3, DDX59, EEF1A1,
KIAA0232, FAABTP, KMT2A, NT5DC3, HAX1, MRPS18A, TMED1, MIR100HG, YIPF3, PAM, CLIP1, ANKRD42, ZBTB10, ENSG00000224032, AC084346.1, KBTBD4, ENSG00000239969, H2AC11, AL590666.1, HSP90AB1, TSFM, WDR20, VPS54, RBBP6, RPL18A,
MACO1, PSMG3, ENSG00000283635, HECTD3, CUX1, PSCA, ARFGEF1, STAG3L5P, SERF2, RPL23A, TTC21B, RASAL2, GOSR1, GPR199P, ANKRD11-AS2, FANCD2, MALT1, DBNDD2, ENSG00000263307, SYT12, NDUFA2, SH3RF2, DPYSL5, NUDCD3, FOLR1-AS1,
ENSG00000270775, LONP1, ENSG00000247844, ETFBKMT, MOB3A, SLC22A5, AC134682.1, MRPL35, MOB4, ENSG00000260404, VMP1, KRT8, DRC4, RPL32, RBM14-RBM4, MAML1, AC100778.3, MXD3, ENSG00000253720, ENSG00000276784, TSEN54, ENSG00000203363, VPS26A, GBF1, PALD1,
MIDEAS, TXNDC9, ACAD10, ZSCAN31, RPL6, C10orf95-AS1, PRMT9, TEX9, IVD, ENSG00000256098, ADGRL1-AS1, MTF2, UTP20, PDGFB, PGS1, Z98752.4, FAM13A, APLP2, MRPS22, QRICH1, C2CD4A, COA8, ENSG00000235549, MTRES1, SSU72-AS1,
IGF2BP3, SAR1B, BAG6, LTV1, ENSG00000177337, LOC105369187, ARL3, PSME2P3, RGS5, SCAMP2, YIF1A, UBE2V2, MTPAP, KLF6, FAM222A-AS1, RPS18, TCAM1P, GHITM, EFTUD2, CPOX, HSF2BP, SNHG25, STAT1, IFT56, ZBTB26,
RPL28, MED28-DT, CALU, AC124276.1, ARRDC4, PADI4, BTBD7, AC062015.1, FOXJ2, ATAD3A, EOLA1-DT, C17orf75, ENSG00000227540, SGK3, MRPL1, CHST11, STYXL1, GRK4, HNRNPC, CAB39L, SUPV3L1, FRA10AC1, EAF1, IGHMBP2, LINC00680,
PIP4K2C, AL392172.1, ARFRP1, MTHFD1L, ZNF444, FCSK, ENSG00000259132, HM13, KCTD10, ENSG00000116957, ZNF627, TSSK3, FBXL9P, IFI27L1, PYCR1, RTF2, VCPKMT, STAM-DT, IFT20, BCAS2, NFATC2IP, TUBGCP3, GALE, ZNF84, ZC3HC1,
SON, LTBP3, ALS2, PYCR3, ENSG00000227177, RNU6-1160P, WDR37, MYDGF, AC010336.1, KIAA0753, PPP5D1P, U2AF2, YWHAG, AKT1S1, TLE6, EEF1AKMT3, SLC7A8, GPNMB, ILF3-DT, ENSG00000237945, MAP1LC3B, P4HB, RBSN, AC010654.1, MCCC2,
TACO1, TAF8, COPS8-DT, RNFT1, ANTKMT, AC003988.1, SLC2A4, ARRDC3-AS1, SGTA, COXFA4, IPO9, CDR2, TMEM161B-DT, MRPS21, LINC01431, KIAA0825, SNAP47, ENSG00000245059, SEC61A2, CEMP1, TRMT6, BECN1, ZFHX4, MRPL10, RANBP6,
GFM1, LCORL, RPL7, MARS2, MME, ENSG00000240875, RNVU1-26, PAQR5-DT, ENSG00000197943, SCN5A, LOC105370532, TOMM6, AC097372.1, RSL1D1, WDHD1, PRELID1, LINC00523, SPRYD4, SLC16A8, COA4, MARK4, AP001267.1, SPTBN4, UBR7, IMMT,
DENND2B, SNAI1, GPCPD1, TRAP1, POLR1HASP, SUGP2, AL353732.1, RBM28, RBM48, RRP1, HSF2, RHCE, STEAP1, ENSG00000256646, ZSCAN16-AS1, LINC01128, H2BC11, SNAI3-AS1, TMA16, ALDH3B1, ING1, NUBP2, EPCIP-AS1, SEC14L1, DHX35,
SLC25A12, PJA1, TEX38, THAP8, MFSD1, SF3B6, UBE2Q2P1, CRPPA-AS1, TRMT61A, EXOSC5, ACAP2, GINS2, SENP8, AC016831.1, LOC124904917, PPP2R3B, FAM228B, POM121C, HELQ, RANBP9, ENSG00000256030, RNU5F-1, RNPC3-DT, ENSG00000269307, FASTKD5,
ZNF276, CTU2, CCNK, RPL11, MRM1, KRTAP2-4, PLEKHG2, ENSG00000241456, FAM86JP, SRFBP1, HIKESHI, BRWD1, AC243585.2, PDE8A, RHOBTB3, PEX19, RPL21, ENSG00000226580, PARK7, PTRHD1, VANGL1, ADPGK, AL645608.1, AC087239.1, ENSG00000262099,
CHCHD1, UFD1, TOP3A, ENGASE, ARL16, PPP1R3E, DPP8, ITGB5, POGK, ZNF593, LNX2, GANC, RFXANK, VMA12, PLCG1, WDR62, ENSG00000233396, GTF2H1, INTS6, PDPR2P, FBXL5, ENSG00000267699, FASTKD4, PCBP1, DAB1,
CDYL, ZER1, SLC25A22, LMF2, STRAP, ICAM5, AC012313.9, ESPN, LZTR1, DHRS3, AC009133.2, SMTN, BBS10, CA5BP1, PLAGL1, STAM, ELOF1, STAT6, HEXA, MCAT, SLF1, AC097716.1, ZMAT2, AC135050.5, AC104823.1,
TZMP1, PCLAF, KPNB1, FARSB, FITM2, RBM19, ZNRD2, CAPZA1, CLK2, PSMA2, ENSG00000257052, TRMT61B, CLPTM1L, PRKCI, ANXA2, TMEM230, MEX3D, KDF1, ENSG00000225760, TIMM44, PXMP4, SCRIB, SNORA50C, NAP1L4, TUBB,
ENSG00000253173, DNTTIP1, GPALPP1, WFDC3, ITFG2-AS1, ZNF791, POLR2H, TYW5, RPS20, SMIM7, EIF1AD, AL359711.2, ARMC7, ALDOC, SBDS, FAM86HP, RNU4-1, SNX19, SMPD4, RBM18, SGTB, ABCF2, ENSG00000232916, PHKG2, AC131235.3,
GCDH, GRWD1, ATP6V0B, PDCD6IP, VPS28, AC073508.3, SLC2A4RG, ENSG00000261832, UVRAG, AREG, RHOBTB2, METTL14-DT, DLG2, GATA3-AS1, BTN3A1, SYPL1, MIR3135B, ENSG00000254678, TMEM203, NAMPT, ZNF185, ENSG00000197182, MTBP, RPS12, ENSG00000228293,
STK16, HIRA, APP, PPID, GPC2, PRADC1, DNAJB5-DT, SMAGP, DSTN, KLRC2, RPL4, GLB1L, WDR83, AP5Z1, C15orf61, FBXO8, PEX3, ENSG00000247324, NUP153, AFG3L1P, TRIP4, ENSG00000256377, TRAFD1, LARS2, DENR,
INTS10, HUS1, ENSG00000258445, SND1, IBA57, NREP, PTCH1, PKP2, AL158152.2, MTCP1, ZNF367, CD2AP, TRIM24, DBP, DUSP14, PER3, ENSG00000255568, EML2, MCFD2, ANKRD65, SHMT1, SYCE2, RIC1, C11orf98, ENSG00000257666,
BRD2, PCGF5, PDHX, MTERF1, RALY, RPL23, PDZD9, WDR1, DIP2A, ZFX-AS1, FAU, METTL1, ENSG00000267278, ZBED8, OLMALINC, RPS7, USP38, LRATD2, MDP1, UIMC1, KCNIP2-AS1, CDCA5, MED6, AL034548.1, DTD1,
NSMCE2, FEM1B, STX16-NPEPL1, SLC19A1, RANGAP1, GFY, RRP1B, APRT, PRPSAP2, MST1R, BCL2L13, HNRNPU, EPCAM, RFWD3, PIP4P1, ZNF384, TMEM209, PRDM16-DT, KCNIP2, ETV3, TMEM18-DT, VAMP8, DIDO1, INTS11, FRG1HP,
DPH2, GPRC5A, DYNLL2, CHPF2, ACSL1, CD164, HIST1H3B, TSC22D1, MRPS35, MATR3, MYEOV, AC084211.1, USP12, CMTR1, HINT3, PRDM5, RPS27, NAA35, MARCHF5, CREB3L4, TIA1, ENSG00000164053, ENSG00000230216, INO80, ENSG00000249320,
IFT80, BAG2, CXXC1, DRAP1, TBC1D23, GAA, TMEM222, TBP, PNRC1, POP4, TAF5, NCOR2, COQ8A, INTS6-AS1, LMO4, ENSG00000277108, ARSG, ACAD11, THADA, AC142472.1, UROD, SLC66A1, TMEM223, CENPC, H3-3B,
NSMCE3, CSRP1-AS1, GLYR1, ZW10, GTF2H3, UBQLN1, CDC37L1-DT, LDLR, UBB, PAPOLA, LRRIQ3, BLTP2, NOL12, RPS5, NUP85, STK36, CUL9, SNORD43, AKAP10, TAF11, COLGALT1, TXNRD3, MSTO1, PRSS16, HOXA7,
PPP1CA, SNHG29, PTK6, NUF2, TIGD5, GSKIP, USP24, DACT3, POFUT1, RECQL5, CCT4, BOP1, AC007029.1, SNRPG, PXT1, IPO11, CDV3, MED4, POLR3A, LARP7, TTI2, AF129075.2, DCXR, LOC124901355, SNORD54,
LIMA1, ZRANB2-DT, POMP, PSMG3-AS1, TDRD3, ZC3H3, CUL2, AKAP8, ENSG00000272693, KLHL13, ESF1, ARL14EPL, SLC25A23, PRORP, FAM227B, SRSF7, PPIC, AC004908.2, GTF2IRD1, DUSP7, STX5-DT, PDLIM4, LDAH, SLC25A10, ENSG00000279306,
PIGW, CRY2, PPP1R15B, MANBAL, ENSG00000256861, NOS1AP, UBAP2L, RBMX, TFB1M, OSBPL1A, RBM12B-DT, AC013726.1, THOP1, EVA1C, GABRQ, PARP6, ENSG00000279865, SNORD114-28, LINC01108, NUP107, MIR4664, ACAD9, USPL1, GNAI2, PC,
DDX51, CLNK, ENSG00000260729, PTPRN, LINC01411, DCPH1, CRYBG2, ROCK1, HYCC2, STN1, ZGRF1, TUBGCP6, FAM76A, CLCN6, MUS81, SDHAF3, CCDC9, ENSG00000275294, NR1H3, GGCX, CDHR3, MRPL21, MTX2, SNORD45C, MRM3,
GALNT7, SNORA21, GUCD1, ZDHHC6, EMC7, ENSG00000254212, ENSG00000231770, SMG8, EVI5L, CXCL3, MPV17L2, ENSG00000233806, LINC02709, MIR378D2HG, ENSG00000280040, MGC16275, KCNMB4, TMEM183A, AC135048.3, AEN, MTHFR, TATDN1, ENSG00000260735, PNPO, ZNF706,
ASCC3, LSM8, ENSG00000280440, HMGCL, KBTBD2, SMG1P3, ENSG00000259826, HID1, JADE1, TDRKH, AC023302.1, VTRNA1-2, SCAF11, CEP95, TMBIM4, PMS2CL, ESYT1, ENSG00000264772, TMEM101, SNIP1, LEMD2, ENSG00000267314, CHMP7, MRTO4, NME5,
TOP1MT, NKAIN4, OTUD7B, ENSG00000255513, ITGA7, RGS16, PTOV1-AS1, ENO3, BRIX1, ENSG00000271918, UBOX5, DHX33, C1QTNF6, LRRC46, SMG7-AS1, MTLN, RPL26L1, ADGRL1, PSMD14, RNU11, PEF1, CDCA2, ALG10B, STAM2, RAB17-DT,
MTUS1, ERCC5, SAP30BP, CDCA7L, RGL2, SKIL, TRAF7, PIF1, NOXO1, CORO1C, SSX2IP, RPL3, IQANK1, EPB41L4B, NDST2, PFDN5, LRRC47, SRSF10, LOC100652758, RBM22, CHEK2, SVIL, NCAPH2, DCXR-DT, LINC01778,
ENSG00000257921, OTOS, RTEL1-TNFRSF6B, HBS1L, SLC30A5, RFESD, RLF, ANAPC2, ZNF410, PHF21A, ITPRIP, CACNA1D, SMC4, TRIM35, DRG2, CCDC47, IFRD1, SLC25A45, SSTR5-AS1, METTL25, PDCD7, SNHG3, ADRM1, BMP7, MIR3178,
NCAPD2, WARS1, NTMT1, MEX3C, SRRT, POFUT3, ABRAXAS2, SDR42E1, ENSG00000255339, WDR83OS, SLC25A36, PCNA, DNAJC24, MYL12-AS1, FKBP4, RPLP0, RBBP5, TMEM144, ENSG00000139323, ZNF148, ZC3H6, COX18, RNF25, CEBPB-AS1, WDR36,
RPL26L1-AS1, NSFL1C, KLRC3, HDAC4-AS1, ERAP1, ZNF710, EIF3B, ENSG00000234772, FAM156A, FHL2, EGLN2, PALLD, CEP112, ZNF17, KCTD5, ZNF407-AS1, GNPAT, PRPF40B, TKFC, PPP3CA, GCC1, ARHGEF1, SNRPB, SPRTN, PAQR5,
NMNAT1, SETDB1, SNHG7, AC021016.3, COCH, HIPK1-AS1, UBA5, AC064801.1, ANKRD16, GLB1, RAB35, PPP1R10, HES1, UNC5B, ATG7, LSG1, INTS15, STT3A, NR1D2, EIF2B5, FKTN, SCG2, ESAM, PSMA6, NPHP3-AS1,
LINC01409, HNRNPD, MYO5C, ENSG00000261514, JAG1, NABP2, ATXN2-AS, ZNF655, ANGEL2, GTF2A1-AS1, ENSG00000249494, STXBP1, DNAJC2, TXN2, EIF3A, MAST4, USP42, CD151, RNF123, EPN1, SNRNP70, RNF11, PPP4R3A, ADARB1, CCDC59,
MRPS33, ENSG00000234076, AC010907.2, NOPCHAP1, NADSYN1, CYB561D1, FUBP3, ZBTB4, ASPH, ENSG00000248925, LDHD, LRRC14, VARS2, TCF25, KARS1, COX19, TARDBP, TOMM7, NDUFA12, CWF19L2, IQCK-AS1, AC011601.1, ENSG00000242073, BCL2L12, KHDC4,
GDF15, ZBTB44-DT, Metazoa_SRP, GATC, MIA3, PFAS, PRIM2, ENSG00000197912, USE1, NOL8, SLC39A3, CD163L1, ZFAS1, ARFGEF1-DT, ENSG00000272677, FRG1-DT, LDB1, GOLGA8A, PGRMC2, UFC1, MTHFD2, TATDN3, CMTM3, KCTD9, ZC3H8,
DNAJB4, SLC35A5, GNAZ, ZFPM1, MCRS1, ALYREF, TP53TG5, BEND5, MACROH2A1, NUDT5, ADNP, SLC38A2, DCLK1, ENSG00000237753, ESAM-AS1, ENDOV, ZNF544, CCNB3, CNBD2, FOXC1, ZFAND1, DGAT2-DT, CRY1, CYP51A1-AS1, LOC124900372,
XPO1, YWHAZ, PDP2, FNIP1, POMZP3, ZFAND2A, DPP3, H1-10, ERG28, ITFG2, SF3A3, ETV6, CLEC4OP, IGFL4, ENSG00000246250, PARD3, TAF1C, ARHGAP1, SYNGR2, GOLIM4, COASY, LINC01730, HMGXB3, TWNK, RNF187,
NIPSNAP2, ENSG00000259560, ANKRD53, ISY1-RAB43, ENSG00000224358, CCDC90B, DGKD, SUPT6H, HECW2, OIP5-AS1, IL5, TBK1, SERPINE1, ADGRB2, KIAA0586, KLK10, TOPORS, ANKRD40, PSME3, S100A10, SNRPB2, EIF4B, AL136301.1, GNAI1, WSB2,
BOLA3-DT, TTLL5, CLK3, AL118558.3, HSCB, ENSG00000280187, KLHL20, SEMA7A, SPNS2, BAG5, ELP3, LIAS, ADCK1, ENSG00000200084, ENSG00000255819, ENSG00000283208, ATIC, NKPD1, RPS19, SLC33A1, ZNF57, SNHG17, AURKAIP1, PPP1CC, HVCN1,
ENSG00000260669, USP34-DT, EIF4A1, DEK, JUNB, AOAH, FOSB, HCFC2, AL033384.1, ALDH1A3, ZNF394, S100A2, RPL5, ZBTB37, TSNARE1, TENT4A, BDNF, RNA5SP435, PTK2, ENSG00000181135, CEP76, C8orf76, HARS1, ENSG00000249673, RPSA,
AC092143.2, ERLIN2, AXL, ZNF830, PEX5, DNAJB12, BDNF-AS, TUBA1C, SLC60A2, ATF4, C10orf88, SOX2-OT, SOCS4, HDAC4, H4C2, LRRC59, VPS51, KLF3, WDPCP, CATSPERD, SIRT6, SCAMP3, LOC124900275, NEPRO-AS1, ENSG00000261242,
ENSG00000227036, TIMM22, MVD, CCT7, RAB35-AS1, PPP2R5E, ELFN1, C20orf204, OPLAH, AP003555.1, ATF6, TAF4B, ENSG00000144455, ABCC2, AL161772.1, VPS11, NPTN, TIAL1, COMMD4, TFIP11-DT, SP3, ENSG00000278144, TFAP4, MRPL52, SEPHS1,
ATG12, ZSWIM3, AC013394.1, ENSG00000225880, ZDHHC23, PTRH2, GNAL, ODR4, NTAQ1, RPS23, TXNL4B, ENSG00000279637, CCNG2, UBE4B, MAPK8, GNPTG, CDK11B, FEZ2, LYSMD1, MYC, PURB, AL034428.1, TUSC2, ZNF280D, ENSG00000261423,
RPP21, SLC27A5, ENSG00000253669, ZNF576, HNRNPH1, TTC39C, DNAJB5, AC016257.1, SETD9, AC025766.1, ENSG00000268790, RBX1, EXOC8, OSGIN1, MIR548AW, RAPH1, ASAH1, RPS17, CHAMP1, RN7SL1, CYB5R3, FAF1, LINC00513, SMAD3, PITRM1,
HBE1, RPS6, SMIM12, PEBP4, PLAG1, RPS9, CCT2, GEMIN6, RPF2, INSR, TOM1L2, PANK3, SPG11, AC034102.3, TNRC6A, FO704657.1, ARPP19, TAF3, MSL1, TRAM2-AS1, DYNLT2, ENSG00000230185, PXK, HIVEP3, SSR1,
HRAS, ATP6V1C1, CAV2-DT, NFATC4, LYPLAL1, TRIM16, LOC100507250, RDX, PSMD1, SNRPD1, ZSCAN9, RUFY1, WDR31, DDX5, GTF3A, NELFB, TSPAN4, ANKRD24, FTSJ1, AL023803.3, SOX6, YEATS4, PKN2, UBC, GALNT11,
AP005137.2, ZNF839, BLOC1S6, SLC41A2, CDK9, NACA, AL732314.6, RAB11B, USP6NL-AS1, GPATCH3, SEC1P, TNFAIP1, CENPU, AC090527.3, ZNF407, PLEKHB2, CLDN2, CYB5D2, DZANK1, EIF5A, CEP44, ZNF84-DT, SLC25A6P3, Y_RNA, ENSG00000236643,
TRA2A, ENSG00000230641, RNPC3, PPM1L, SLC2A8, MRPL24, DNAJC19, PCNX3, POLR3F, THAP5, ZNF296, RALGDS, ENSG00000232504, COQ8B, FAM162A, TBCK, TDP2, SNORA57, CNNM3, C1orf52, MAPKAP1
